Gene set: LINC01082
Species: Homo sapiens
Database: Enrichr library lncHUB lncRNA Co-Expression
Set type: genes whose expression correlates most with the named gene across public RNA-seq samples
Resource: https://amp.pharm.mssm.edu/lnchub/

Genes (100):
PRDM6, TACR2, NDE1, TCF21, NEXN, PDLIM3, TAF10, NANS, ASB2, MYO1A, DES, NIBAN1, TMEM238L, BTNL3, FAM3D, PPP1R14A, TMIGD1, ZNF575, RBFOX3, JCHAIN, ADGRA2, PDLIM7, ZG16, FOXF2, FOXF1,
RBPMS2, MYZAP, SVIL, ILK, SLMAP, SLC44A4, MEP1A, RAP1A, PGM5, MSRB3, CDC42EP5, TSPAN2, LGALS4, VSIG2, PRAC2, ISX, TPM2, LMOD1, ADRB3, ETHE1, PCSK7, SMTN, BAG2, FBXL22, MYL9,
TMEM236, GLP2R, COXFA4L3, C1QTNF7, MYLK, DSTN, SYNPO2, TDP2, CALD1, CNN1, CHP2, VIPR1, ACTA2, CA7, CDX1, NXPE4, HEPH, KCNMB1, TPM1, FLNC, ADAMDEC1, POPDC2, ARHGAP10, DMPK, SYNM,
MAP3K20, ITGB1BP2, ANTXR2, CPED1, TAGLN, SLC2A4, MRGPRF, ANKRD40CL, CSRP1, CCL11, JPH2, GPA33, LIMS2, PRAC1, WFDC1, TGFB1I1, PALLD, GUCA2A, GTF2A1L, PHGR1, ACTG2, IRAG1, MYH11, INPP5A, HOXA13
